Compound: PERYLENE
Species: Homo sapiens
Database: DSigDB
Evidence: text mining of abstracts

Genes named with it (5):
- PDIA2 (protein disulfide isomerase family A member 2): PMID 21280605, 20088552, 24893200, 22323306, 23959205, 23941685
- PRR5 (proline rich 5): PMID 20198241, 21901190, 24320826, 24352910, 21553857, 20143362
- TCOF1 (treacle ribosome biogenesis factor 1): PMID 21955942, 22182489, 23097341, 23321015, 23321015
- CYLD (CYLD lysine 63 deubiquitinase): PMID 20939559, 21898725, 24806717, 20035572, 21365708, 23521176
- PAH (phenylalanine hydroxylase): PMID 23582045, 20457488, 20151682, 22033753, 23435064, 20931140
